Set: PMC7893038-41598 2021 83450 MOESM3 ESM.xlsx-DBP Average AMR-GENE DBP
Species: Homo sapiens
Database: Enrichr library Rummagene transcription factors
Study: PMC7893038
Set type: gene sets mined from supplementary tables of open-access papers
Resource: https://rummagene.com/

Genes (21):
- TCF7L2 (transcription factor 7 like 2)
- NCAPH (non-SMC condensin I complex subunit H)
- TRAPPC9 (trafficking protein particle complex subunit 9)
- CHIC2 (cysteine rich hydrophobic domain 2)
- FHL3 (four and a half LIM domains 3)
- FBLN5 (fibulin 5)
- NUDT3 (nudix hydrolase 3)
- NME7 (NME/NM23 family member 7)
- SF3A3 (splicing factor 3a subunit 3)
- LCORL (ligand dependent nuclear receptor corepressor like)
- BNIP1 (BCL2 interacting protein 1)
- IRF6 (interferon regulatory factor 6)
- ULK4 (unc-51 like kinase 4)
- TCF7L1 (transcription factor 7 like 1)
- FBN1 (fibrillin 1)
- FAM168A (family with sequence similarity 168 member A)
- ADAMTS9 (ADAM metallopeptidase with thrombospondin type 1 motif 9)
- MCM9 (minichromosome maintenance 9 homologous recombination repair factor)
- SLX4IP (SLX4 interacting protein)
- YY1 (YY1 transcription factor)
- RCC1 (regulator of chromosome condensation 1)
